Organism: Homo sapiens
Source: MSigDB 2026.2.Hs, Human Phenotype Ontology

Members (15):
TRIM37, LIFR, TGFB1, NF1, ANO5, FAM111A, MAN2B1, LRP5, SOST, TBXAS1, TBCE, COL1A1, PTBP1, AXIN1, SETBP1

Gene set: HP_THICKENED_CORTEX_OF_BONES
Thickened cortex of bones. An Abnormality of cortical bone leading to an abnormal thickness of the cortex of affected bones. [https://orcid.org/0009-0006-4530-3154]
Exact source: HP:0100039
